# MP_ABNORMAL_MITOPHAGY

Organism: Mus musculus
Source: MSigDB 2026.2.Mm, Mammalian Phenotype Ontology

any anomaly in the autophagic process in which mitochondria are delivered to the vacuole and degraded in response to changing cellular conditions

Members (15):
- Trp53inp1 (transformation related protein 53 inducible nuclear protein 1)
- Bcl2l13 (BCL2 like 13)
- Atp5if1 (ATP synthase inhibitory factor subunit 1)
- Prkn (parkin RBR E3 ubiquitin protein ligase)
- Cdk5rap1 (CDK5 regulatory subunit associated protein 1)
- Hgsnat (heparan-alpha-glucosaminide N-acetyltransferase)
- Bnip3l (BCL2/adenovirus E1B interacting protein 3-like)
- Usp30 (ubiquitin specific peptidase 30)
- Lamp2 (lysosomal-associated membrane protein 2)
- Pla2g6 (phospholipase A2, group VI)
- Lhx8 (LIM homeobox protein 8)
- Bloc1s1 (biogenesis of lysosomal organelles complex-1, subunit 1)
- Opa1 (OPA1, mitochondrial dynamin like GTPase)
- Ido1 (indoleamine 2,3-dioxygenase 1)
- Pten (phosphatase and tensin homolog)

Exact source: MP:0014046
